FLUMETHASONE PIVALATE
Homo sapiens, DSigDB

Evidence: ChEMBL activity

Targets (1):
- NFE2L2 (NFE2 like bZIP transcription factor 2): Potency 51.7 nM
